Organism: Homo sapiens
Source: Harmonizome dataset CTD Gene-Disease Associations
Set type: disease
Association: gene-disease associations by manual literature curation
Measurement: association by literature curation

Genes (1644):
HLA-DQB1, ENO1, SPIN2A, HLA-B, HLA-A, NAT2, TF, FGA, ABCB1, GADD45A, IGF1, MIR218-1, MIR103A1, IL1A, IL1B, IL18, IL11, SOD3, SOD1, TBXA2R, MIR217, ARG1, F2RL3, HAVCR1, HPX,
HPD, PRKDC, LCN2, CYP2A6, AHR, MIR29B2, TCTN1, TNF, IL22, MIR34C, MIR107, MIR10B, MIR10A, PLAT, PNP, CYP8B1, APOE, APOH, KRT18, HMOX1, MIR181C, MIR503, MIR337, CHRM3, MMP2,
MIR132, CYP2C19, DGAT2, MIR410, GSTP1, IFNG, HMGB1, MST1R, MIR27B, POLG, IL17A, SELENBP1, SNX18, MIR744, APOA1, MED1, RBP1, GPT, FLT1, MAP3K5, MIR200C, MIR367, LGALS3, PTGS2, HLA-DRB1,
MTHFR, SPP1, MIR192, MIR19A, CXCL1, CAT, CTNNB1, CCL2, GSTM1, GSTM2, PZP, MDH1, PON1, UGT1A9, ADIPOQ, MIR764, BTD, CYP2E1, PPARA, KITLG, CLU, MIR30A, NR1H4, GCLC, ALB,
NFE2L2, MIR592, NR1H3, IFNA2, HRH2, MIR149, MIR141, TALDO1, BAX, OAS1, AMBP, SLPI, NR1I3, NR1I2, IL6, IL4, ARNT, CCR2, GSN, C3, IL1R2, MIR148A, LTF, CSF3, MIR130A,
GSTT1, GC, TTR, ATG5, COL3A1, CYP2C9, FMO3, CXCL10, MIR22, MIR122, PLG, ALDOB, CASP3, BCL2, CYP3A4, NOS2, MAPK1, GSR, CYP1A2, MAPK3, TP53, CDKN1A, CYP1A1, RELA, JUN,
FOS, CASP9, TGFB1, NQO1, CCND1, DDIT3, VEGFA, ABCB11, ICAM1, AKT1, SOD2, ABCC3, NFKB1, CASP8, ABCC2, PPARG, EGR1, CXCL8, PCNA, IL10, MYC, FAS, BCL2L1, FASN, VCAM1,
NFKBIA, PARP1, MAPK8, TIMP1, HSPA5, SERPINE1, MMP9, NR3C1, ABCC1, APP, CASP7, MPO, LEP, GPX1, COL1A1, ALDH1A1, EGFR, ATF3, CCNB1, ABCC4, HMGCR, CD36, GSTA2, HSPB1, SREBF1,
NOS3, FN1, AGT, STAT3, IL2, GCLM, HSPA1A, TXNRD1, TNFSF10, CCL5, CYCS, EDN1, CXCL2, HSPA8, DUSP1, MDM2, GSK3B, LPL, CYP1B1, CEBPB, GSTA4, EPHX1, MAPK9, CDKN1B, STAT1,
MAPK14, G6PD, KRT8, BDNF, CYP7A1, ABCG2, UGT1A1, CREB1, GPX2, HSPD1, ACTA2, GSTM3, BIRC5, MT1A, POR, ODC1, NUPR1, LDLR, IGFBP1, FASLG, GSTA1, GJA1, CDK1, CYP3A5, H2AX,
STAR, HIF1A, S100A8, TFRC, SCD, SLC22A2, GAPDH, FABP1, UGT1A6, ASNS, RB1, ESR1, VIM, CTSL, CCNA2, BAK1, ATF4, CEBPA, GDF15, ID2, SRXN1, PCK1, MCL1, MKI67, ACSL1,
CDK4, SULT1A1, CCNE1, TRIB3, CDK2, BID, XDH, CCN2, CPT1A, MT2A, IGFBP3, CCNG1, SLC2A1, HMGCS1, CYP2B6, GSTA3, S100A9, BAD, PPARGC1A, SQSTM1, HGF, LOX, SLC10A1, HSPA9, TNFRSF1A,
TH, EGF, CD14, BTG2, MGMT, CYBA, APEX1, DDIT4, G6PC1, APAF1, CDH1, SCARB1, SNCA, CTSB, ME1, PDK4, SLC3A2, NOX4, HSP90AA1, JUNB, LHB, IL12B, AR, CTSD, CALR,
GSS, SLC22A1, ANXA2, HMGCS2, PRDX2, HSP90B1, TNFRSF10B, GLUL, TIMP2, ALDH2, GPX3, ACHE, ABCA1, HSPA1B, HSPH1, ALAS1, SP1, THBS1, INS, FABP4, UCP2, NR0B2, CCL3, RAD51, TOP2A,
NR4A1, GFAP, CD44, COL1A2, ALDOA, SLC2A2, CXCL12, ACTB, GOT1, CASP6, E2F1, CFLAR, PPP1R15A, KCNH2, IRS1, APOB, PTGS1, SGK1, CDC20, ECH1, TAGLN, ACOX1, MGST1, CYP2D6, PDIA3,
IFRD1, NCF1, HRAS, ABCB4, CRYAB, FMO1, TXNIP, CRP, CCNB2, MAP2K1, SLC7A11, MMP3, FGF2, MMP1, ACO1, STMN1, CSF2, ACACA, GADD45B, CCND3, BNIP3, ACO2, XBP1, CCND2, SOCS3,
ID1, SLC40A1, BIRC3, CAV1, FOSL1, EHHADH, INSIG1, ANGPTL4, CDKN1C, RAF1, CITED2, CYP11A1, MMP13, TSC22D1, AKR7A3, UBE2C, ATP2A2, CDKN2A, HSF1, GHR, THRSP, APOA4, FSHB, BHMT, PHLDA1,
VLDLR, KDR, F3, SLC22A5, ANXA3, BCL2L11, INHBE, SLC27A2, IER3, ENC1, CYP19A1, PRKCB, ANXA5, IGF1R, CEBPD, IKBKB, CXCR4, PRKCD, CP, TLR4, PRDX1, NRP1, TAT, ALPL, CES2,
TXN, SLC2A3, LDHA, PRL, G0S2, ACADM, IGFBP2, PTEN, MAPT, AQP3, PGD, KLF6, DUSP6, SIRT1, CTH, ANXA1, PDGFA, SMAD3, EIF4EBP1, LSS, ALAD, TPM1, KEAP1, BBC3, NDRG1,
GPAM, PRDX6, MSMO1, CYP17A1, SQLE, XIAP, ACLY, EEF1G, SLC2A4, DNMT1, CCN1, CHEK1, PDGFRB, CASP12, FTH1, CD86, PTK2, EPHX2, MAP2K6, TNFRSF12A, TNFAIP3, JAK1, AIFM1, NRG1, PRKCA,
PRKCE, FDPS, RRM2, SRC, TK1, ATP5F1B, DIO2, SLC22A7, HAL, GADD45G, TJP1, CASP1, NPPB, OAT, RGN, PGK1, CBR1, MAP2K2, HNF4A, RHOB, INHBA, PSAT1, PTP4A1, ADM, FDFT1,
RGS2, RXRA, HMGB2, ELOVL6, CYBB, HSD17B4, UGT2B17, HPGD, MCM6, TGFB2, TYMS, CASP4, MTOR, EGR2, CASP2, GCK, NAP1L1, THRA, PDIA4, TNFRSF11B, FKBP5, COL18A1, HSPE1, GPX4, PHGDH,
PKLR, HADH, MET, OCLN, FADS2, SLC20A1, SELE, MAFF, DNAJB1, FADS1, CYP2C8, ECI1, IL1RN, TIMP3, POMC, PLAU, PLAUR, IL5, TGFBR2, ACAA2, MYH7, PMAIP1, AFP, F2, NCF2,
FOXO3, MCM2, BRCA1, CHUK, KLF4, CREM, EGLN3, TKT, UNG, CCNE2, ESR2, NGF, SDC2, C1S, FBXO32, FGF1, SERPINH1, PHLDA2, S100A6, DNAJB9, MBP, VDAC1, GPNMB, GPAT3, F2R,
PDK1, DKK1, CHAC1, DCN, NR1D1, AK4, EIF2S1, TMSB10, HSD11B2, KLF9, LBP, HSD11B1, ATF2, TUBB, EEF2, MAP1LC3B, PDIA6, DDAH1, SLC6A6, MGP, ACOT1, EEF1A1, PER2, TNFSF11, ABCC5,
JUND, CDC42, ASS1, PLPP3, IL1R1, PRLR, RPS6KB1, CYP7B1, HBEGF, MT-CO1, DBP, SLC16A1, PSMC4, ACSL5, CDKN3, PLK1, IGFBP5, HDC, IRS2, LDHB, NFKBIB, CYP27A1, FABP3, NREP, CYP4A11,
UGDH, HSD17B2, CREBBP, NPPA, SLC22A6, VNN1, KRT19, RAC1, KLF10, SORD, GSTA5, FBP1, IGFBP4, ABCC6, WEE1, LIPC, ARG2, ITPR1, CYB5A, IGF2, ATM, TPI1, PKM, CKB, MAOA,
MMP14, HSD3B1, NAMPT, DHCR7, ADRB2, CFB, SLC11A2, ITGB1, DGAT1, AURKA, EIF2AK3, DNAJB4, PSMA1, HSPA4, EDNRB, ID3, ATP1B1, FGF21, PLA2G4A, CAPN2, FABP5, ASAH1, SULT2A1, PTTG1, IDH1,
NUSAP1, ATF6, PIR, RPL6, LGALS1, BUB1, CAMK2A, GUSB, NFIA, FKBP4, BTG1, BHLHE40, SLC1A2, NPM1, TNC, EZR, MFGE8, SELENOP, PCK2, SPARC, SLC7A5, DPP4, ADIPOR2, BIK, CDC25B,
ATP1A1, MTHFD2, RPSA, KLF5, OGG1, NEDD9, UBC, BMP4, MCM5, SAT1, JAK2, DECR1, TUBA1A, LCAT, HSPB8, EFNA1, IDI1, PIK3R1, IL12A, ACADL, CDKN2B, MGLL, ALDOC, TGM2, TLR2,
DEPP1, COMT, LY6D, MCM4, AQP1, RTN4, ACOT2, RNASE4, SERPINB2, KIF20A, DHCR24, OTC, GSTM4, S100A10, DIO1, CA3, HPRT1, FOSB, PDCD4, SLC22A8, ENTPD5, GBE1, KYNU, TUBA4A, ABAT,
ATF5, EMP1, PLCB1, ZFP36, A2M, NOL3, GSTT2, ITGAM, SLCO2B1, CYB5R3, PDGFRA, LITAF, MCM7, CDK6, BCL3, PIM1, CD9, MTTP, GCH1, GRN, FGB, ENPP2, AREG, CPT1B, CBS,
STIP1, ANXA4, KIF2C, ACADS, ZFAND2A, PMP22, DDC, PDGFB, ABCG1, FOSL2, GAS6, CHKA, PSMB5, S100A11, RARB, MIF, GGT1, PFKFB3, BAG3, CDKN2C, MSH2, NDRG2, PON2, TGFBI, RUNX2,
ALDH3A1, CENPF, HERPUD1, CD74, SLCO2A1, SLCO1B3, SOCS2, PLK2, SPHK1, STC2, AURKB, NFKB2, FABP2, SESN2, NFIL3, CCL20, P4HA1, PDLIM7, ACE, ALAS2, LEPR, EPO, CPT2, ELK1, GSTO1,
GJB1, AGTR1, FHL2, PPP1R3C, TSHB, NPY, GLDC, BECN1, LSP1, TXN2, CRAT, PNPLA2, PHB1, CRH, TXNL1, KLF2, HSPA4L, CDO1, LPIN1, PRNP, CES1, HSPA2, ALDH1B1, MAPKAPK2, PSMC5,
PRKAA1, CYP26A1, BCL6, ACACB, GNMT, SRM, VDR, CDC6, SLC23A2, CDC25C, CYP51A1, RAD50, PECAM1, ARC, INSR, GSTZ1, ADH1A, MAOB, GLRX, RPS6, NFIB, DIABLO, FST, KRAS, PGF,
DHFR, PA2G4, PTMA, RRM1, BIRC2, EPAS1, MAT2A, DNMT3A, SDS, RARA, YWHAG, MAP2K3, GMNN, SPTBN1, DPYD, PYGL, NOCT, TMPO, GSTM5, NR4A2, CSF1, ABCG5, PSMB4, PLTP, ADH4,
RELB, UGCG, AGER, PRC1, KIF23, ALDH3A2, ERCC1, FOXO1, HBB, ARRDC3, TSC22D3, PLIN2, CDC25A, DUSP5, WNT5A, CIRBP, MYH6, PGR, TGFA, CDH2, CROT, CSRP3, IVNS1ABP, PRKCZ, PPARD,
BACE1, ADD3, TAC1, MVD, GBP2, NOS1, GAP43, CA2, SDHA, SLC1A5, FBLN1, CPS1, RGS4, CALD1, SORT1, GCNT2, HTATIP2, BMAL1, DRD2, CKM, TBX3, ENO3, XRCC1, RXRG, UCP1,
SOX9, CYP24A1, THRB, IRF1, GH1, DNAJA1, WIPI1, MYH10, CTSS, CDC34, TAP1, RND3, MGST3, NES, NTRK2, BACH1, MAT1A, GPD1, TRIB1, CENPA, FADD, SLC30A1, PSMD12, UGT1A7, EPCAM,
PTGDS, PSEN1, PC, HAMP, CSTB, ERN1, ERBB2, ANPEP, GRB10, ORM1, ASL, GPC1, PIK3R3, HIGD1A, DHRS3, ISG15, ETS2, ERP29, OSGIN1, BRCA2, RBBP4, GRB2, BAAT, GLS2, CGREF1,
SELL, GEM, ACADVL, TNFSF9, USP18, ZFP36L2, NET1, GPD2, ECHS1, RAN, MAP3K1, AKR1C3, COL4A1, PSMB3, PAICS, RGS16, RORA, PTX3, ADAMTS1, PLK3, SLC6A8, INHBB, TEK, HTRA1, CALM1,
LIG1, CFI, HDAC1, NEFH, PDE4B, PSMA5, HNRNPH1, CHORDC1, MKNK2, CMBL, LMNA, NUF2, PPP3CA, NT5E, AKR1C1, NR1D2, YWHAE, NHERF1, HES1, RPS19, TPM3, ERBB3, ALOX5AP, ASPM, DCXR,
ISYNA1, GALM, KRT23, CLTB, PSMB1, TERT, NOTCH1, HSP90AB1, CDCA3, UPP1, ACTC1, CXCL14, SLC22A3, CALCA, TGFB3, LAMC2, LMNB1, SERPINA3, RSAD2, SMOX, PTK2B, NR5A2, GSTK1, PDK2, ATP6V1A,
UNC5B, GSDME, SERPINA6, CCT3, CDK5, CFTR, SLC38A2, EIF5, NGFR, BNIP3L, ITGB2, THBD, RHOA, C1QB, TUBB2A, INSIG2, CDCA8, CENPE, LIFR, IHH, PEX11A, SELENOW, RCAN2, HK2, MMP7,
REN, NT5DC2, AKR1C2, CYP4B1, AKAP12, SLC2A5, ST3GAL1, AHCY, MAP3K8, COX4I1, SCD5, PAPSS2, SLC39A14, NFIX, IFIT1, SLC1A3, GAD1, EDNRA, ASPH, PRMT1, SLC31A1, ZWINT, IRF7, ACTA1, PROM1,
FABP7, CEACAM1, SHMT1, SDC4, MARCKS, S100B, RND1, ZFP36L1, SLC25A20, CRIP2, PTMS, SPSB1, CCNG2, PER1, GATA6, IGFALS, MDK, UCHL1, CX3CL1, MCAM, PSMA2, FOXA2, APCS, DLGAP5, MXD1,
RFC3, SERPINE2, NUCLEOLIN, S1PR1, SERPINA7, FUBP1, PFKL, BDH1, CHEK2, KPNA2, HPN, TFAM, TIPARP, AKR1A1, ALCAM, ELF3, PTGR1, B2M, HMOX2, CIDEA, HMGA2, HEBP2, AKR1B1, PLD1, CFD,
MAD2L1, SFN, DBI, GATA3, PSMD1, ENPP1, EIF4A1, IRF9, GAS1, LY6E, WNT4, RIDA, SYNJ2, RPL17, SERINC3, IDE, SHCBP1, DLD, AKR1D1, ARHGDIA, PCTP, ERRFI1, OGDH, SMAD2, FYN,
ALOX5, SRD5A1, TGIF1, SLC4A4, BCL2L2, SLC25A25, NCOA1, P4HB, CFL1, RPL10A, VEGFC, PHLDA3, MMP10, KLHL24, TUBB6, TRADD, GNB1, SPAG5, DUSP10, SLC25A4, FGG, GULOP, APOC3, RACGAP1, DSC2,
STEAP4, CYP2F1, MMP12, AASS, CD68, PSMC2, IER5, SMC2, UBD, CXCL5, TSPO, UGT2B7, TACC3, UCP3, NFKBIZ, ESD, RETSAT, AVP, MBD1, IFIT3, BBOX1, SLC13A2, NFE2L1, NR3C2, PLSCR1,
SLC7A2, PPL, ADORA1, RELN, MGST2, NR2F2, SLC1A4, ITGA6, TYMP, FOXM1, PSRC1, PTPRF, MAL, IL33R, MAP2, SMAD7, ITGAV, HMBS, OLR1, LOXL1, DIO3, ACAT1, HADHA, EIF4A2, CKS2,
SNAI1, ACAT2, PML, GLUD1, CD83, NCAPH, TRAF2, PLK4, RBM3, USP2, GM2A, CRYL1, FMO5, HSD17B11, GRIN1, RIOK3, PLAAT3, SLCO1B1, YWHAZ, DNAJC3, CLDN1, PHYH, DST, GFRA1, PIGA,
COL6A3, RASD1, TNS1, CKS1B, PSAP, SELP, TM4SF4, NCOA2, MCM3, SDC1, AGXT, CSAD, FLNB, HRK, KIF22, MBL2, MME, BMP2, AKT2, EIF4E, AQP9, TCF4, PROC, PKP2, ENPP3,
ETFDH, CSF1R, ATP8B1, ZMAT3, FAT1, LMCD1, ISG20, TUBB3, TNFRSF1B, AZIN1, PCDH7, MT3, GRIN2B, SKP2, SLC29A1, FADS3, LRG1, HIPK2, TRIP13, RACK1, CTSC, GAL, SLC19A2, HACL1, PNPLA3,
IGF2R, ITGB5, SDF2L1, SMAD1, WARS1, COL5A2, TFDP1, TCP1, ACTG2, FTL, IDH2, GRPEL1, KNG1, PDPK1, STAT2, PRDX3, SFPQ, SLC19A1, NME1, FKBP11, CTSH, ANKRD1, PCSK6, RIPK1, ACAA1,
FZD7, MAP4K4, GPT2, CISH, DUT, ALDH1A2, SULT1E1, FBXO30, TENT5C, EIF4B, CTSK, F5, AMPD3, MUC1, COX5A, TRAF6, FOXQ1, MYLK, PVR, CPE, ANGPT1, GNAI2, NDC80, BTG3, ACKR3,
CCL4, FEN1, MAFB, CCNF, FCGR2B, QSOX1, CHPT1, CLCN3, PSMC3, LRP1, HK1, CEBPG, AKR1B10, PLOD2, BCAT1, EIF5A, ITIH4, BMF, HSDL2, UBA52, PLA2G12A, TIMM10B, MT1X, CCT2, HELLS,
SERPINF1, SFTPB, SLC39A8, C1QA, CBR3, NEFM, PF4, POLE2, SPTAN1, PLCG1, CAV2, DMBT1, FBN2, DAP, ITGA5, PLA2G7, ACSL3, PEMT, MVP, MB, SLC27A1, TDO2, VCP, MX2, PNRC1,
TPD52, SULT1B1, SLK, PROCR, CTPS1, PRKAA2, SLC16A3, IER2, BZW1, GARS1, SFXN1, PSMC6, COX6A2, VASP, DES, GLS, UGT1A8, PAH, KRT17, SLC22A4, CD47, ID4, ALDH7A1, YWHAB, CDH11,
SLC37A4, CSRP2, CD40, TTK, PTGES, S100A4, MAF, COL6A2, CLDN7, GNAS, PSMA7, SULF1, SLC22A9, UBE2B, CYC1, NCAM1, TFPI, RUNX1, BUB1B, RETREG1, SLC6A4, RAMP2, RAC2, MRC1, KPNB1,
PALLD, EXO1, VCAN, PEBP1, DFFA, PSMA4, SERPING1, FBN1, ACP5, GATA4, OGT, ECI2, GRIN2A, LIF, MYBL2, LTB, NAT8, EIF3B, RPL23, PLA2G2A, CDC14B, NEK2, DUSP4, PBK, F10,
SESN1, SLC6A3, PSMB9, OSMR, PPARGC1B, SAA1, HP, INMT, USP14, ADAM9, GAB1, LRRFIP1, SULT1C2, NNMT, STX3, SIRPA, WSB1, VTN, FAH, SORL1, RRBP1, LAMB3, APOC1, LGALS3BP, LYN,
SREBF2, HMMR, ACTG1, SOX4, CST3, ZEB1, POU5F1, SERPINA1, EIF4EBP2, APLP2, HAO2, ADAM17, AVPR1A, SLC18A2, CD55, PRSS8, PLS3, NPR3, TOB1, SLC16A6, ASF1B, C9, TMPRSS2, NAT1, IKBKG,
MYD88, FZD1, CTTN, RPL31, CXCL3, TRAP1, EIF2A, UGT1A3, CLDN4, FAM107A, PCP4L1, FGFR1, JMJD6, SPTLC2, SGK2, ARRDC2, P4HA2, NRTN, GAMT, STAT6, MAP2K4, TFPI2, STOM, IVD, SUCLG1,
DCLK1, NINJ1, TMEM97, TPD52L1, NRIP1, RAD51AP1, MAFK, SIK1, RBL2, TUBB4B, ABHD14B, ENO2, CXCL9, BIN1, NR2F6, CRK, EIF4G2, APOA2, ECT2

Gene list: Drug-Induced Liver Injury
A spectrum of clinical liver diseases ranging from mild biochemical abnormalities to ACUTE LIVER FAILURE, caused by drugs, drug metabolites, and chemicals from the environment. (Experimental Factor Ontology, EFO_0004228)
Link: http://ctdbase.org/detail.go?type=disease&acc=MESH:D056486
